Organism: Homo sapiens
Source: DGIdb

Targets (25):
- E2F1 (E2F transcription factor 1): NCI
- GFAP (glial fibrillary acidic protein): NCI
- SLC23A1 (solute carrier family 23 member 1): GuideToPharmacology, TTD
- HSPB1 (heat shock protein family B (small) member 1): NCI
- DCN (decorin): NCI
- CYP19A1 (cytochrome P450 family 19 subfamily A member 1): NCI
- SLC23A2 (solute carrier family 23 member 2): GuideToPharmacology, TTD
- AQP1 (aquaporin 1 (Colton blood group)): TTD
- ARSB (arylsulfatase B): NCI
- SP7 (Sp7 transcription factor): NCI
- GJA1 (gap junction protein alpha 1): NCI
- LPO (lactoperoxidase): NCI
- PLOD1 (procollagen-lysine,2-oxoglutarate 5-dioxygenase 1): TTD
- CHUK (component of inhibitor of nuclear factor kappa B kinase complex): NCI
- DDIT3 (DNA damage inducible transcript 3): NCI
- G6PD (glucose-6-phosphate dehydrogenase): FDA, PharmGKB
- AGTR1 (angiotensin II receptor type 1): NCI
- HSPA4 (heat shock protein family A (Hsp70) member 4): NCI
- CDK4 (cyclin dependent kinase 4): NCI
- UGT1A9 (UDP glucuronosyltransferase family 1 member A9): NCI
- COL18A1 (collagen type XVIII alpha 1 chain): NCI
- TXNRD1 (thioredoxin reductase 1): PharmGKB
- PLA2G2A (phospholipase A2 group IIA): NCI
- NFE2L2 (NFE2 like bZIP transcription factor 2): NCI
- PRL (prolactin): NCI

Compound: ASCORBIC ACID
